# obsolete peptidyl-pyrromethane cofactor linkage

Organism: Candida dubliniensis CD36
Source: Gene Ontology annotations
Aspect: biological process
Evidence codes: IEA electronic annotation

OBSOLETE. The covalent binding of a pyrromethane (dipyrrin) cofactor to protein via the sulfur atom of cysteine forming dipyrrolylmethanemethyl-L-cysteine.

Genes annotated directly (1):
- HEM3 (hydroxymethylbilane synthase): acts upstream of or within, IEA

Identifier: GO:0018160
Synonyms: peptidyl-pyrromethane cofactor linkage via dipyrrolylmethanemethyl-L-cysteine
